Increased Cellular Sensitivity To Hydrogen Peroxide MP:0008406
Mus musculus, Enrichr library MGI Mammalian Phenotype Level 4 2024

Set type: genes associated with a phenotype
Resource: http://www.informatics.jax.org/

Genes (21):
- Aifm1 (apoptosis-inducing factor, mitochondrion-associated 1)
- Atmin (ATM interactor)
- Cc2d1a (coiled-coil and C2 domain containing 1A)
- Cp (ceruloplasmin)
- Crybb2 (crystallin, beta B2)
- Gclm (glutamate-cysteine ligase, modifier subunit)
- Gpx1 (glutathione peroxidase 1)
- Gpx7 (glutathione peroxidase 7)
- Mapkap1 (mitogen-activated protein kinase associated protein 1)
- Mir144 (microRNA 144)
- Mir451a (microRNA 451a)
- Nfe2l2 (nuclear factor, erythroid derived 2, like 2)
- Prdx1 (peroxiredoxin 1)
- Prdx2 (peroxiredoxin 2)
- Rit1 (Ras-like without CAAX 1)
- Sesn2 (sestrin 2)
- Sirt7 (sirtuin 7)
- Slc1a1 (solute carrier family 1 (neuronal/epithelial high affinity glutamate transporter, system Xag), member 1)
- Slc1a3 (solute carrier family 1 (glial high affinity glutamate transporter), member 3)
- Stc2 (stanniocalcin 2)
- Vasn (vasorin)
